GO term: exocrine system development
Species: Canis lupus familiaris
Database: Gene Ontology annotations
Description: Progression of the exocrine system over time, from its formation to a mature structure. The exocrine system is a system of hormones and glands, where the glands secrete straight to a target site via ducts or tubes. The human exocrine system includes the salivary glands, sweat glands and many glands of the digestive system.
Identifier: GO:0035272
Parent terms: is a system development; is a animal gross anatomical part developmental process
Child terms with annotated genes: salivary gland development (4); exocrine pancreas development (2); lacrimal gland development (1)
Aspect: biological process
Evidence codes: IEA electronic annotation

Genes annotated directly (1):
- RAB26 (RAB26, member RAS oncogene family): involved in, IEA

Further genes annotated to more specific terms (6):
SRP54, TGFB2, FGF10, PTF1A, TGFB3, TGFB1
